# FRONTAL LOBE

Organism: Homo sapiens
Source: Enrichr library TISSUES Curated 2025
Set type: genes or proteins expressed in a tissue or cell type
Resource: https://tissues.jensenlab.org/Search

Genes (28):
- CHRNB2 (cholinergic receptor nicotinic beta 2 subunit)
- CACNA1A (calcium voltage-gated channel subunit alpha1 A)
- HIPK2 (homeodomain interacting protein kinase 2)
- GABARAPL2 (GABA type A receptor associated protein like 2)
- BTBD8 (BTB domain containing 8)
- RASGRP1 (RAS guanyl releasing protein 1)
- ASIC2 (acid sensing ion channel subunit 2)
- KCNK4 (potassium two pore domain channel subfamily K member 4)
- NRG1 (neuregulin 1)
- UGT2A2 (UDP glucuronosyltransferase family 2 member A2)
- PRPF40A (pre-mRNA processing factor 40A)
- FOXP2 (forkhead box P2)
- FICD (FIC domain protein adenylyltransferase)
- PARP3 (poly(ADP-ribose) polymerase family member 3)
- BCOR (BCL6 corepressor)
- SNAP25 (synaptosome associated protein 25)
- HOMER2 (homer scaffold protein 2)
- CA10 (carbonic anhydrase 10 (inactive))
- HOMER1 (homer scaffold protein 1)
- PRKCZ (protein kinase C zeta)
- SETD2 (SET domain containing 2, histone lysine methyltransferase)
- RASGRP2 (RAS guanyl releasing protein 2)
- CELF6 (CUGBP Elav-like family member 6)
- SLC43A2 (solute carrier family 43 member 2)
- PKP4 (plakophilin 4)
- KALRN (kalirin RhoGEF kinase)
- GABARAP (GABA type A receptor-associated protein)
- SLC6A4 (solute carrier family 6 member 4)
